Congenital Amaurosis Of Retinal Origin
Homo sapiens, Harmonizome dataset DisGeNET Gene-Disease Associations

Link: https://www.disgenet.org/browser/0/1/0/C3540662
Set type: disease
Association: gene-disease associations curated from genetic association studies
Measurement: genetic association by data aggregation from genome-wide association and other genetic association studies

Genes (8):
- CRB1 (crumbs cell polarity complex component 1)
- CRX (cone-rod homeobox)
- IMPDH1 (inosine monophosphate dehydrogenase 1)
- LRAT (lecithin retinol acyltransferase)
- NMNAT1 (nicotinamide nucleotide adenylyltransferase 1)
- RPE65 (retinoid isomerohydrolase RPE65)
- RPGRIP1 (RPGR interacting protein 1)
- SPATA7 (spermatogenesis associated 7)
